microRNA set: Signaling by ERBB4
Species: Homo sapiens
Database: miEAA, miRPathDB Reactome mature

microRNAs (34):
hsa-miR-1-5p, hsa-miR-126-3p, hsa-miR-130a-3p, hsa-miR-143-3p, hsa-miR-145-5p, hsa-miR-146a-5p, hsa-miR-181a-5p, hsa-miR-199a-3p, hsa-miR-200a-3p, hsa-miR-221-3p, hsa-miR-23b-3p, hsa-miR-27a-3p, hsa-miR-29a-3p, hsa-miR-29b-3p, hsa-miR-301a-3p, hsa-miR-301b-3p, hsa-miR-3143, hsa-miR-365a-3p, hsa-miR-3666, hsa-miR-3678-3p, hsa-miR-378a-3p, hsa-miR-4295, hsa-miR-433-5p, hsa-miR-4471, hsa-miR-454-3p,
hsa-miR-4632-3p, hsa-miR-4724-5p, hsa-miR-543, hsa-miR-653-5p, hsa-miR-6716-5p, hsa-miR-6731-3p, hsa-miR-7109-3p, hsa-miR-8059, hsa-miR-8068
